Organism: Homo sapiens
Source: Rat Genome Database disease ontology annotations
Evidence codes: IAGP association of genotype and phenotype

Genes annotated directly (1):
- FOXN1 (forkhead box N1): IAGP from OMIM

Disease: Nezelof syndrome
A T cell deficiency that results from the disfunction or underdevelopment of the thymus.
Identifier: DOID:2012
Synonyms: immune defect due to absence of thymus; Nezelof's syndrome; T-cell immunodeficiency with thymic aplasia; thymic aplasia; thymic dysplasia with normal immunoglobulins; TIDTA
Parent terms: is a autosomal recessive disease; is a T cell deficiency
